Cell type: granulocyte-macrophage progenitor cell, bone marrow
Species: Homo sapiens
Database: Human Reference Atlas ASCT+B tables
Located in: Bone marrow
Organ: bone marrow
References: https://doi.org/10.1038/ni.1889

Gene markers (5):
- MPO (myeloperoxidase)
- CD34 (CD34 molecule)
- AZU1 (azurocidin 1)
- CLEC11A (C-type lectin domain containing 11A)
- CALR (calreticulin)

Protein markers (9):
CD123lo, CD34+, CD16-, CD14-, CD38+, CD3-, CD56+, CD135+, CD45RA+
